Gene set: Blood metabolite ratios
Species: Homo sapiens
Database: Harmonizome dataset GWAS Catalog SNP-Phenotype Associations
Link: https://www.ebi.ac.uk/gwas/search?query=Blood metabolite ratios
Set type: phenotype
Association: gene-phenotype associations by manual GWAS curation
Measurement: genetic association by data aggregation from genome-wide association and other genetic association studies

Genes (33):
NAT8, FADS1, SLCO1B1, SLC22A2, SULT2A1, GCKR, PKD2L1, ZCWPW1, SLC16A9, CYP4Z2P, DGCR5, SLC2A9, ETFDH, IVD, SLC7A6, AKR1C4, ACE, GTF2H1, SLC6A20, TMC4, SLC6A13, SLC17A1, ABCC1, APOC1, TKT,
ELOVL2-AS1, FUT2, AKR1D1, HEATR4, AOC1, PRRC2A, ADHFE1, SLC27A2
